amyotrophic lateral sclerosis-parkinsonism/dementia complex 1
Danio rerio, Alliance of Genome Resources disease annotations

A neurodegenerative disease characterized by chronic, progressive amyotrophic lateral sclerosis and parkinsonism-dementia. Susceptibility to this disease is influenced by heterozygous mutation in TRPM7 on 15q21.2.

Identifier: DOID:0111246
Synonyms: ALS-PDC; amyotrophic lateral sclerosis, Guam form; AMYOTROPHIC LATERAL SCLEROSIS-PARKINSONISM-DEMENTIA COMPLEX; amyotrophic lateral sclerosis, parkinsonism, dementia complex of Guam; Amyotrophic lateral sclerosis-parkinsonism-dementia of Guam syndrome; Guam disease
Parent terms: is a dementia; is a Parkinson's disease; is a amyotrophic lateral sclerosis
Evidence codes: IEA electronic annotation

Associated genes (1):
- trpm7 (transient receptor potential cation channel, subfamily M, member 7): implicated via orthology, IEA based on TRPM7 (Hsa)
